GO term: cellular response to catecholamine stimulus
Species: Bos taurus
Database: Gene Ontology annotations
Description: Any process that results in a change in state or activity of a cell (in terms of movement, secretion, enzyme production, gene expression, etc.) as a result of a catecholamine stimulus. A catecholamine is any of a group of biogenic amines that includes 4-(2-aminoethyl)pyrocatechol [4-(2-aminoethyl)benzene-1,2-diol] and derivatives formed by substitution.
Identifier: GO:0071870
Parent terms: is a cellular response to monoamine stimulus; is a response to catecholamine; is a cellular response to oxygen-containing compound
Child terms with annotated genes: cellular response to norepinephrine stimulus (1); cellular response to dopamine (28)
Aspect: biological process
Evidence codes: IDA direct assay; IEA electronic annotation

Genes annotated directly (4):
- DRD5 (dopamine receptor D5): involved in, IEA
- GNB1 (G protein subunit beta 1): involved in, IDA PMID:18403039
- GNG2 (G protein subunit gamma 2): involved in, IDA PMID:18403039
- NR4A3 (nuclear receptor subfamily 4 group A member 3): involved in, IEA

Further genes annotated to more specific terms (26):
APLP1, DRD1, DRD2, DRD3, DRD4, GNA11, GNA14, GNA15, GNAI1, GNAL, GNAO1, GNAS, HTR1A, HTR2A, HTR2B, HTR3A, HTR3B, HTR3C, HTR4, HTR6, LOC616094, LRRK2, PTGER1, RGS9, SLC1A1,
TGM2
